FCER1G (Homo sapiens): relations recorded in MSigDB transcription factor motif sets

FCER1G has its expression controlled by CBFA2T2; CBFA2T3; CEBPA; CEBPB; ELF1; ELF2; ETS2; REPIN1; RUNX1.